human papillomavirus 51: curated Gene Ontology annotations
Source: UniProt-GOA
Evidence codes: EXP inferred from experiment; IPI physical interaction; ISS sequence or structural similarity

host cell cytoplasm (cellular component, GO:0030430)
- E4 (Protein E4): located in, ISS

host cell nucleus (cellular component, GO:0042025)
- P0DKA5 (Protein E8^E2C): located in, ISS
- E4: located in, ISS

protein binding (molecular function, GO:0005515)
- E6 (Protein E6): enables, IPI with UniProtKB:Q12959 PMID:24550280; enables, IPI with UniProtKB:A4D2P6 PMID:36115835; enables, IPI with UniProtKB:O00560 PMID:36115835

regulation of proteolysis (biological process, GO:0030162)
- E6: involved in, EXP PMID:23638119
